negative regulation of interleukin-6 production (GO:0032715)
Homo sapiens, miEAA, GO Annotations indirect mature

microRNAs (474):
hsa-miR-5087, hsa-miR-6817-3p, hsa-miR-216a-5p, hsa-miR-2681-3p, hsa-miR-5700, hsa-miR-518d-5p, hsa-miR-23c, hsa-miR-6777-3p, hsa-miR-8068, hsa-miR-374a-5p, hsa-miR-3613-3p, hsa-miR-552-3p, hsa-miR-194-5p, hsa-let-7a-5p, hsa-miR-6851-5p, hsa-miR-588, hsa-miR-532-3p, hsa-miR-6867-5p, hsa-miR-7844-5p, hsa-miR-3692-3p, hsa-miR-181b-2-3p, hsa-miR-1912-3p, hsa-miR-216a-3p, hsa-miR-4525, hsa-miR-4722-5p,
hsa-miR-6779-3p, hsa-miR-7150, hsa-miR-6785-5p, hsa-miR-6825-5p, hsa-miR-125b-5p, hsa-miR-5684, hsa-miR-21-5p, hsa-miR-4649-5p, hsa-miR-143-3p, hsa-miR-4755-3p, hsa-miR-4441, hsa-miR-642a-5p, hsa-miR-1249-5p, hsa-miR-4779, hsa-miR-1236-3p, hsa-miR-6077, hsa-miR-6893-5p, hsa-miR-4426, hsa-miR-874-5p, hsa-miR-3152-5p, hsa-miR-519a-5p, hsa-miR-22-5p, hsa-miR-4308, hsa-miR-766-3p, hsa-miR-93-3p,
hsa-miR-520d-5p, hsa-miR-3692-5p, hsa-miR-4728-5p, hsa-miR-4695-5p, hsa-miR-383-3p, hsa-miR-6795-5p, hsa-miR-496, hsa-miR-141-5p, hsa-miR-4530, hsa-miR-1262, hsa-miR-511-5p, hsa-miR-526b-5p, hsa-miR-6839-5p, hsa-miR-4701-5p, hsa-miR-5008-5p, hsa-miR-6792-3p, hsa-miR-29b-3p, hsa-miR-4795-5p, hsa-miR-6797-5p, hsa-miR-146b-5p, hsa-miR-586, hsa-miR-130b-5p, hsa-miR-7703, hsa-miR-1468-3p, hsa-miR-6729-5p,
hsa-miR-4744, hsa-miR-6736-5p, hsa-miR-3620-3p, hsa-miR-3194-3p, hsa-miR-6505-5p, hsa-miR-3150a-3p, hsa-miR-1293, hsa-miR-6875-3p, hsa-miR-4259, hsa-miR-8085, hsa-miR-448, hsa-miR-1470, hsa-miR-573, hsa-miR-887-5p, hsa-miR-4709-3p, hsa-miR-4508, hsa-miR-627-3p, hsa-miR-1302, hsa-miR-4753-3p, hsa-miR-548ae-3p, hsa-miR-191-5p, hsa-miR-450a-1-3p, hsa-miR-3140-3p, hsa-miR-2355-5p, hsa-miR-1287-3p,
hsa-miR-6756-5p, hsa-miR-510-5p, hsa-miR-6766-5p, hsa-miR-519c-5p, hsa-miR-4717-3p, hsa-miR-6826-3p, hsa-miR-551b-3p, hsa-miR-1295b-5p, hsa-miR-128-3p, hsa-miR-1273h-5p, hsa-miR-211-3p, hsa-miR-6728-3p, hsa-miR-3922-5p, hsa-miR-5093, hsa-miR-6805-3p, hsa-miR-4433a-3p, hsa-miR-6885-5p, hsa-miR-4635, hsa-miR-8071, hsa-miR-877-5p, hsa-miR-3185, hsa-miR-6887-3p, hsa-miR-203b-5p, hsa-miR-340-5p, hsa-miR-4447,
hsa-miR-548s, hsa-miR-548c-3p, hsa-miR-6763-5p, hsa-miR-6799-5p, hsa-miR-140-3p, hsa-miR-6880-5p, hsa-miR-6741-5p, hsa-miR-25-3p, hsa-miR-4469, hsa-miR-376c-3p, hsa-miR-4298, hsa-miR-4460, hsa-miR-98-5p, hsa-miR-7160-5p, hsa-miR-16-5p, hsa-miR-6795-3p, hsa-miR-125a-5p, hsa-miR-6867-3p, hsa-let-7c-5p, hsa-miR-4649-3p, hsa-miR-6877-3p, hsa-miR-4448, hsa-miR-939-5p, hsa-miR-558, hsa-miR-568,
hsa-miR-6126, hsa-miR-320a-3p, hsa-miR-6754-5p, hsa-miR-6859-3p, hsa-miR-3689d, hsa-miR-124-3p, hsa-miR-6780a-5p, hsa-miR-4753-5p, hsa-miR-4682, hsa-miR-4486, hsa-miR-605-5p, hsa-miR-4637, hsa-miR-548am-3p, hsa-let-7e-5p, hsa-miR-665, hsa-miR-548j-3p, hsa-miR-574-5p, hsa-miR-4695-3p, hsa-miR-518f-5p, hsa-miR-192-5p, hsa-miR-371a-5p, hsa-miR-328-5p, hsa-miR-18a-5p, hsa-miR-95-5p, hsa-miR-323a-5p,
hsa-miR-2276-5p, hsa-miR-1224-3p, hsa-miR-3665, hsa-miR-3121-5p, hsa-miR-23a-3p, hsa-miR-203a-3p, hsa-miR-520g-5p, hsa-miR-6507-5p, hsa-miR-4323, hsa-miR-877-3p, hsa-miR-765, hsa-miR-505-3p, hsa-miR-3679-3p, hsa-miR-5692a, hsa-miR-7-5p, hsa-miR-4763-3p, hsa-miR-510-3p, hsa-miR-181a-5p, hsa-miR-616-5p, hsa-miR-7156-3p, hsa-miR-939-3p, hsa-miR-551a, hsa-miR-7856-5p, hsa-miR-3929, hsa-miR-6802-3p,
hsa-miR-876-3p, hsa-miR-1272, hsa-miR-5100, hsa-miR-3934-5p, hsa-miR-523-5p, hsa-miR-485-5p, hsa-miR-6809-3p, hsa-miR-4645-5p, hsa-miR-3926, hsa-miR-130a-5p, hsa-miR-7109-3p, hsa-miR-4252, hsa-miR-8089, hsa-miR-7977, hsa-miR-4692, hsa-miR-624-3p, hsa-miR-1-3p, hsa-miR-488-3p, hsa-miR-143-5p, hsa-miR-9-5p, hsa-miR-1245a, hsa-miR-519b-5p, hsa-miR-6885-3p, hsa-miR-1233-5p, hsa-miR-4700-5p,
hsa-miR-223-5p, hsa-miR-4698, hsa-miR-4279, hsa-miR-4777-5p, hsa-miR-452-5p, hsa-miR-4768-5p, hsa-miR-4270, hsa-miR-2116-5p, hsa-let-7i-5p, hsa-miR-1260b, hsa-miR-6807-5p, hsa-miR-6849-3p, hsa-miR-550b-2-5p, hsa-miR-4293, hsa-miR-4483, hsa-miR-561-3p, hsa-miR-5582-3p, hsa-miR-4768-3p, hsa-miR-26b-5p, hsa-miR-7108-3p, hsa-miR-4677-5p, hsa-miR-3937, hsa-miR-508-5p, hsa-miR-4666a-5p, hsa-miR-106a-5p,
hsa-miR-6736-3p, hsa-miR-4678, hsa-miR-6847-5p, hsa-miR-4300, hsa-miR-23b-3p, hsa-miR-889-3p, hsa-miR-6512-3p, hsa-miR-3178, hsa-miR-605-3p, hsa-miR-7847-3p, hsa-miR-27b-3p, hsa-miR-4670-3p, hsa-miR-4464, hsa-miR-6726-5p, hsa-miR-518e-5p, hsa-miR-6783-5p, hsa-miR-4676-5p, hsa-miR-4653-5p, hsa-miR-340-3p, hsa-miR-6830-3p, hsa-miR-657, hsa-miR-19a-3p, hsa-miR-6892-3p, hsa-miR-184, hsa-miR-1207-5p,
hsa-miR-6791-5p, hsa-miR-3913-5p, hsa-miR-4478, hsa-miR-5186, hsa-miR-4729, hsa-miR-3689c, hsa-miR-92a-2-5p, hsa-miR-670-3p, hsa-miR-30c-1-3p, hsa-miR-412-3p, hsa-miR-30b-3p, hsa-miR-920, hsa-miR-4286, hsa-miR-4748, hsa-miR-6873-3p, hsa-miR-5685, hsa-miR-7152-3p, hsa-miR-1288-5p, hsa-miR-4647, hsa-miR-363-5p, hsa-miR-1827, hsa-miR-629-3p, hsa-miR-6731-3p, hsa-miR-4659b-3p, hsa-miR-5691,
hsa-let-7b-5p, hsa-miR-186-5p, hsa-miR-4445-5p, hsa-miR-218-5p, hsa-miR-7106-5p, hsa-miR-6787-3p, hsa-miR-6791-3p, hsa-miR-4804-5p, hsa-miR-6739-3p, hsa-miR-940, hsa-miR-4673, hsa-miR-7109-5p, hsa-miR-1207-3p, hsa-miR-3190-5p, hsa-miR-6779-5p, hsa-miR-4536-5p, hsa-miR-1260a, hsa-miR-1227-3p, hsa-miR-4713-5p, hsa-miR-4749-3p, hsa-miR-6733-3p, hsa-miR-615-3p, hsa-miR-5010-5p, hsa-miR-3944-5p, hsa-miR-548x-3p,
hsa-miR-4680-5p, hsa-miR-548aq-3p, hsa-miR-6819-3p, hsa-miR-6515-5p, hsa-miR-6832-3p, hsa-miR-3943, hsa-miR-6718-5p, hsa-miR-4509, hsa-miR-575, hsa-miR-4778-3p, hsa-miR-187-3p, hsa-miR-2278, hsa-miR-491-5p, hsa-miR-205-3p, hsa-miR-4284, hsa-miR-4738-3p, hsa-miR-4257, hsa-miR-3681-3p, hsa-miR-10b-5p, hsa-miR-4505, hsa-miR-1285-5p, hsa-miR-4690-3p, hsa-miR-4742-3p, hsa-miR-298, hsa-miR-6808-5p,
hsa-miR-216b-5p, hsa-miR-20a-5p, hsa-miR-34a-5p, hsa-miR-3165, hsa-miR-7156-5p, hsa-miR-3122, hsa-miR-6731-5p, hsa-miR-3689b-3p, hsa-miR-6134, hsa-miR-3921, hsa-miR-764, hsa-miR-6788-5p, hsa-miR-5699-5p, hsa-miR-3664-3p, hsa-miR-512-5p, hsa-miR-525-3p, hsa-miR-6749-3p, hsa-miR-4667-5p, hsa-miR-3616-5p, hsa-miR-215-5p, hsa-miR-378j, hsa-miR-6778-3p, hsa-miR-1304-3p, hsa-miR-24-3p, hsa-miR-6771-3p,
hsa-miR-4659a-3p, hsa-miR-3194-5p, hsa-miR-3691-3p, hsa-miR-1225-3p, hsa-miR-1251-5p, hsa-miR-646, hsa-miR-6760-5p, hsa-miR-6782-3p, hsa-miR-3658, hsa-miR-3688-3p, hsa-miR-33a-3p, hsa-miR-149-3p, hsa-miR-6827-3p, hsa-miR-4640-3p, hsa-miR-6836-3p, hsa-miR-19a-5p, hsa-miR-6833-3p, hsa-miR-4793-3p, hsa-miR-942-5p, hsa-miR-4786-3p, hsa-miR-4537, hsa-miR-372-5p, hsa-miR-630, hsa-miR-6720-5p, hsa-miR-606,
hsa-miR-6837-3p, hsa-miR-4735-5p, hsa-miR-548g-3p, hsa-miR-6865-3p, hsa-miR-4493, hsa-miR-1178-5p, hsa-miR-4667-3p, hsa-miR-661, hsa-miR-409-3p, hsa-miR-520c-5p, hsa-miR-4736, hsa-miR-371b-5p, hsa-miR-548aj-3p, hsa-miR-548ah-3p, hsa-miR-7110-3p, hsa-miR-503-3p, hsa-miR-1264, hsa-miR-5591-5p, hsa-miR-6745, hsa-let-7f-5p, hsa-miR-3913-3p, hsa-miR-6071, hsa-miR-6887-5p, hsa-miR-4435, hsa-miR-6829-3p,
hsa-miR-6804-5p, hsa-miR-4292, hsa-miR-4694-3p, hsa-miR-4684-5p, hsa-miR-4258, hsa-miR-4514, hsa-miR-580-5p, hsa-miR-490-5p, hsa-miR-140-5p, hsa-miR-3675-3p, hsa-miR-29a-3p, hsa-miR-6858-3p, hsa-miR-17-5p, hsa-miR-4326, hsa-miR-6781-3p, hsa-miR-3689a-3p, hsa-miR-524-5p, hsa-miR-6754-3p, hsa-miR-4648, hsa-miR-146a-5p, hsa-miR-19b-3p, hsa-miR-1343-5p, hsa-miR-4786-5p, hsa-miR-4691-5p, hsa-miR-373-5p,
hsa-miR-30c-2-3p, hsa-miR-2682-3p, hsa-miR-125a-3p, hsa-miR-6883-5p, hsa-miR-3187-3p, hsa-miR-6884-5p, hsa-miR-4472, hsa-miR-4701-3p, hsa-miR-6769a-3p, hsa-miR-155-3p, hsa-miR-335-3p, hsa-miR-4330, hsa-miR-3175, hsa-miR-335-5p, hsa-miR-5787, hsa-miR-501-5p, hsa-miR-6513-5p, hsa-miR-4662b, hsa-miR-522-5p, hsa-miR-130a-3p, hsa-miR-4273, hsa-miR-92a-3p, hsa-miR-526a-5p, hsa-miR-331-5p
